Organism: Caenorhabditis elegans
Source: Alliance of Genome Resources disease annotations
Evidence codes: IEA electronic annotation

Associated genes (99):
- ace-1 (Acetylcholinesterase 1): implicated via orthology, IEA based on ACHE (Hsa) | marker via orthology, IEA based on BCHE (Hsa)
- ace-2 (Carboxylic ester hydrolase): marker via orthology, IEA based on BCHE (Hsa)
- ace-3 (Carboxylic ester hydrolase): implicated via orthology, IEA based on ACHE (Hsa)
- ace-4 (Carboxylic ester hydrolase): implicated via orthology, IEA based on ACHE (Hsa)
- akt-1 (Serine/threonine-protein kinase akt-1): implicated via orthology, IEA based on Akt1 (Rno)
- akt-2 (Serine/threonine-protein kinase akt-2): implicated via orthology, IEA based on Akt1 (Rno)
- alh-1 (Aldehyde dehydrogenase domain-containing protein;aldehyde dehydrogenase (NAD(+))): implicated via orthology, IEA based on ALDH2 (Hsa)
- alh-2 (Aldehyde dehydrogenase domain-containing protein): implicated via orthology, IEA based on ALDH2 (Hsa)
- arr-1 (Beta-arrestin arr-1): implicated via orthology, IEA based on ARRB2 (Hsa)
- cat-2 (Biopterin-dependent aromatic amino acid hydroxylase family profile domain-containing protein;Tyrosine 3-monooxygenase): implicated via orthology, IEA based on TH (Hsa)
- cest-2.3 (Carboxylesterase type B domain-containing protein): implicated via orthology, IEA based on ACHE (Hsa)
- cyp-23A1 (CYtochrome P450 family): implicated via orthology, IEA based on CYP2B6 (Hsa), CYP2C19 (Hsa)
- cyp-33A1 (CYtochrome P450 family): implicated via orthology, IEA based on CYP2B6 (Hsa), CYP2C19 (Hsa)
- cyp-33B1 (CYtochrome P450 family): implicated via orthology, IEA based on CYP2B6 (Hsa), CYP2C19 (Hsa)
- cyp-33C1 (CYtochrome P450 family): implicated via orthology, IEA based on CYP2B6 (Hsa), CYP2C19 (Hsa)
- cyp-33C11 (CYtochrome P450 family): implicated via orthology, IEA based on CYP2B6 (Hsa), CYP2C19 (Hsa)
- cyp-33C12 (CYtochrome P450 family): implicated via orthology, IEA based on CYP2B6 (Hsa), CYP2C19 (Hsa)
- cyp-33C2 (CYtochrome P450 family): implicated via orthology, IEA based on CYP2B6 (Hsa), CYP2C19 (Hsa)
- cyp-33C3 (CYtochrome P450 family): implicated via orthology, IEA based on CYP2B6 (Hsa), CYP2C19 (Hsa)
- cyp-33C4 (CYtochrome P450 family): implicated via orthology, IEA based on CYP2B6 (Hsa), CYP2C19 (Hsa)
- cyp-33C5 (CYtochrome P450 family): implicated via orthology, IEA based on CYP2B6 (Hsa), CYP2C19 (Hsa)
- cyp-33C6 (CYtochrome P450 family): implicated via orthology, IEA based on CYP2B6 (Hsa), CYP2C19 (Hsa)
- cyp-33C7 (CYtochrome P450 family): implicated via orthology, IEA based on CYP2B6 (Hsa), CYP2C19 (Hsa)
- cyp-33C8 (CYtochrome P450 family): implicated via orthology, IEA based on CYP2B6 (Hsa), CYP2C19 (Hsa)
- cyp-33C9 (CYtochrome P450 family): implicated via orthology, IEA based on CYP2B6 (Hsa), CYP2C19 (Hsa)
- cyp-33D1 (CYtochrome P450 family): implicated via orthology, IEA based on CYP2B6 (Hsa), CYP2C19 (Hsa)
- cyp-33D3 (CYtochrome P450 family): implicated via orthology, IEA based on CYP2B6 (Hsa), CYP2C19 (Hsa)
- cyp-33E1 (CYtochrome P450 family): implicated via orthology, IEA based on CYP2B6 (Hsa), CYP2C19 (Hsa)
- cyp-33E2 (CYtochrome P450 family): implicated via orthology, IEA based on CYP2B6 (Hsa), CYP2C19 (Hsa)
- cyp-34A1 (CYtochrome P450 family): implicated via orthology, IEA based on CYP2B6 (Hsa), CYP2C19 (Hsa)
- cyp-34A10 (CYtochrome P450 family): implicated via orthology, IEA based on CYP2B6 (Hsa), CYP2C19 (Hsa)
- cyp-34A2 (CYtochrome P450 family): implicated via orthology, IEA based on CYP2B6 (Hsa), CYP2C19 (Hsa)
- cyp-34A5 (CYtochrome P450 family): implicated via orthology, IEA based on CYP2B6 (Hsa), CYP2C19 (Hsa)
- cyp-34A6 (CYtochrome P450 family): implicated via orthology, IEA based on CYP2B6 (Hsa), CYP2C19 (Hsa)
- cyp-34A7 (CYtochrome P450 family): implicated via orthology, IEA based on CYP2B6 (Hsa), CYP2C19 (Hsa)
- cyp-34A8 (CYtochrome P450 family): implicated via orthology, IEA based on CYP2B6 (Hsa), CYP2C19 (Hsa)
- cyp-34A9 (CYtochrome P450 family): implicated via orthology, IEA based on CYP2B6 (Hsa), CYP2C19 (Hsa)
- cyp-35A1 (CYtochrome P450 family): implicated via orthology, IEA based on CYP2B6 (Hsa), CYP2C19 (Hsa)
- cyp-35A2 (CYtochrome P450 family): implicated via orthology, IEA based on CYP2B6 (Hsa), CYP2C19 (Hsa)
- cyp-35A3 (CYtochrome P450 family): implicated via orthology, IEA based on CYP2B6 (Hsa), CYP2C19 (Hsa)
- cyp-35A4 (CYtochrome P450 family): implicated via orthology, IEA based on CYP2B6 (Hsa), CYP2C19 (Hsa)
- cyp-35A5 (CYtochrome P450 family): implicated via orthology, IEA based on CYP2B6 (Hsa), CYP2C19 (Hsa)
- cyp-35B1 (CYtochrome P450 family): implicated via orthology, IEA based on CYP2B6 (Hsa), CYP2C19 (Hsa)
- cyp-35B2 (CYtochrome P450 family): implicated via orthology, IEA based on CYP2B6 (Hsa), CYP2C19 (Hsa)
- cyp-35B3 (CYtochrome P450 family): implicated via orthology, IEA based on CYP2B6 (Hsa), CYP2C19 (Hsa)
- cyp-35C1 (CYtochrome P450 family): implicated via orthology, IEA based on CYP2B6 (Hsa), CYP2C19 (Hsa)
- cyp-35D1 (putative cytochrome P450 cyp-35D1): implicated via orthology, IEA based on CYP2B6 (Hsa), CYP2C19 (Hsa)
- cyp-36A1 (putative cytochrome P450 CYP36A1): implicated via orthology, IEA based on CYP2B6 (Hsa), CYP2C19 (Hsa)
- dach-1 (CYtochrome P450 family): implicated via orthology, IEA based on CYP2B6 (Hsa), CYP2C19 (Hsa)
- dat-1 (Sodium-dependent dopamine transporter): marker via orthology, IEA based on Slc6a3 (Rno)
- dop-1 (Dopamine receptor 1): marker via orthology, IEA based on Drd1 (Rno)
- dop-2 (Dopamine receptor 2): implicated via orthology, IEA based on DRD2 (Hsa) | marker via orthology, IEA based on Drd2 (Rno), Drd3 (Rno)
- dop-3 (Dopamine receptor 3): implicated via orthology, IEA based on DRD2 (Hsa)
- dop-4 (Dopamine receptor 4): implicated via orthology, IEA based on ADRA1A (Hsa)
- dpy-23 (AP-2 complex subunit mu): marker via orthology, IEA based on Ap2m1 (Rno)
- fkb-6 (peptidylprolyl isomerase): implicated via orthology, IEA based on FKBP5 (Hsa)
- gab-1 (Gamma-aminobutyric acid receptor subunit beta): implicated via orthology, IEA based on GABRB3 (Hsa)
- gar-3 (Muscarinic acetylcholine receptor gar-3): implicated via orthology, IEA based on CHRM2 (Hsa)
- gbb-1 (G-protein coupled receptors family 3 profile domain-containing protein;Gamma-aminobutyric acid type B receptor subunit 1): implicated via orthology, IEA based on GABBR1 (Hsa)
- glr-1 (Glutamate receptor 1): marker via orthology, IEA based on GRIA1 (Hsa), Gria1 (Rno), Gria2 (Rno), Gria3 (Rno)
- glr-2 (Glutamate receptor 2): marker via orthology, IEA based on GRIA1 (Hsa), Gria1 (Rno), Gria2 (Rno), Gria3 (Rno)
- glr-3 (Glutamate receptor ionotropic, kainate glr-3): marker via orthology, IEA based on GRIA1 (Hsa), Gria1 (Rno), Gria2 (Rno), Gria3 (Rno)
- gta-1 (putative 4-aminobutyrate aminotransferase, mitochondrial): implicated via orthology, IEA based on Abat (Rno)
- hmp-2 (Armadillo/beta-catenin-like repeat protein;Beta-catenin-like protein hmp-2): marker via orthology, IEA based on Ctnnb1 (Rno)
- irk-1 (Inward rectifier potassium channel irk-1): implicated via orthology, IEA based on KCNJ6 (Hsa)
- irk-2 (Inward rectifier potassium channel irk-1): implicated via orthology, IEA based on KCNJ6 (Hsa)
- irk-3 (IRK_C domain-containing protein;Inward rectifier potassium channel C-terminal domain-containing protein): implicated via orthology, IEA based on KCNJ6 (Hsa)
- lgc-37 (Ligand-Gated ion Channel): implicated via orthology, IEA based on GABRG2 (Hsa)
- lgc-6 (Neurotransmitter-gated ion-channel ligand-binding domain-containing protein): implicated via orthology, IEA based on HTR3A (Hsa)
- lgc-7 (Ligand-Gated ion Channel): implicated via orthology, IEA based on HTR3A (Hsa)
- lgc-8 (Ligand-Gated ion Channel): implicated via orthology, IEA based on HTR3A (Hsa)
- mca-2 (Calcium-transporting ATPase): marker via orthology, IEA based on Atp2b1 (Rno)
- mca-3 (Calcium-transporting ATPase): marker via orthology, IEA based on Atp2b1 (Rno)
- mgl-1 (G-protein coupled receptors family 3 profile domain-containing protein;putative metabotropic glutamate receptor mgl-1): implicated via orthology, IEA based on Grm2 (Rno)
- mgl-2 (G-protein coupled receptors family 3 profile domain-containing protein): implicated via orthology, IEA based on Grm5 (Rno)
- nmr-2 (Ionotropic glutamate receptor C-terminal domain-containing protein;PBPe domain-containing protein): implicated via orthology, IEA based on GRIN2A (Hsa) | marker via orthology, IEA based on Grin2b (Rno)
- npr-11 (Putative neuropeptide Y receptor 11): implicated via orthology, IEA based on NPY1R (Hsa)
- npr-12 (G-protein coupled receptors family 1 profile domain-containing protein): implicated via orthology, IEA based on NPY1R (Hsa)
- npr-24 (G-protein coupled receptors family 1 profile domain-containing protein): implicated via orthology, IEA based on OPRM1 (Hsa); IEA based on OPRM1 (Hsa), Oprl1 (Rno); IEA based on OPRD1 (Hsa); 1 more | marker via orthology, IEA based on OPRM1 (Hsa)
- npr-28 (G-protein coupled receptors family 1 profile domain-containing protein): marker via orthology, IEA based on OPRM1 (Hsa) | implicated via orthology, IEA based on OPRD1 (Hsa), OPRK1 (Hsa), OPRL1 (Hsa), OPRM1 (Hsa); IEA based on OPRM1 (Hsa); IEA based on OPRD1 (Hsa)
- npr-32 (G-protein coupled receptors family 1 profile domain-containing protein): implicated via orthology, IEA based on OPRK1 (Hsa)
- npr-7 (G-protein coupled receptors family 1 profile domain-containing protein): implicated via orthology, IEA based on NPY1R (Hsa); IEA based on NPY1R (Hsa), NPY5R (Hsa)
- npr-8 (G-protein coupled receptors family 1 profile domain-containing protein;putative G-protein coupled receptor npr-8): implicated via orthology, IEA based on NPY5R (Hsa)
- pgp-1 (Multidrug resistance protein pgp-1): implicated via orthology, IEA based on ABCB1 (Hsa)
- pgp-12 (P-GlycoProtein related): implicated via orthology, IEA based on ABCB1 (Hsa)
- pgp-14 (P-glycoprotein 14): implicated via orthology, IEA based on ABCB1 (Hsa)
- pgp-2 (ABC-type xenobiotic transporter): implicated via orthology, IEA based on ABCB1 (Hsa)
- pgp-3 (Multidrug resistance protein pgp-3): implicated via orthology, IEA based on ABCB1 (Hsa)
- pgp-4 (P-GlycoProtein related): implicated via orthology, IEA based on ABCB1 (Hsa)
- pgp-5 (P-GlycoProtein related): implicated via orthology, IEA based on ABCB1 (Hsa)
- pgp-6 (P-GlycoProtein related): implicated via orthology, IEA based on ABCB1 (Hsa)
- pgp-7 (P-GlycoProtein related): implicated via orthology, IEA based on ABCB1 (Hsa)
- pgp-8 (P-GlycoProtein related): implicated via orthology, IEA based on ABCB1 (Hsa)
- pgp-9 (P-GlycoProtein related): implicated via orthology, IEA based on ABCB1 (Hsa)
- rpap-3 (RNA polymerase II-associated protein 3): implicated via orthology, IEA based on TTC12 (Hsa)
- seb-3 (G_PROTEIN_RECEP_F2_4 domain-containing protein): marker via orthology, IEA based on Crhr1 (Rno)
- ser-5 (G-protein coupled receptors family 1 profile domain-containing protein): implicated via orthology, IEA based on ADRA1A (Hsa)
- tph-1 (Biopterin-dependent aromatic amino acid hydroxylase family profile domain-containing protein): implicated via orthology, IEA based on TPH1 (Hsa), TPH2 (Hsa)
- unc-25 (Glutamate decarboxylase;Glutamate decarboxylase 1): implicated via orthology, IEA based on GAD1 (Hsa), GAD2 (Hsa); IEA based on GAD1 (Hsa)

Disease: heroin dependence
An opiate dependence that involves the continued use of heroin despite problems related to use of the substance.
Identifier: DOID:9976
Synonyms: heroin abuse; heroin addiction
Parent terms: is a opiate dependence
